Verticillium dahliae VdLs.17: curated Gene Ontology annotations
Source: UniProt-GOA
Evidence codes: EXP inferred from experiment; IC inferred by curator; IDA direct assay; IMP mutant phenotype; IPI physical interaction; ISS sequence or structural similarity

ATP-dependent DNA (cytosine-5-)-methyltransferase activity (molecular function, GO:0120328)
- DMT5 (DNA (cytosine-5-)-methyltransferase DMT5): enables, ISS

ATPase-coupled intramembrane lipid carrier activity (molecular function, GO:0140326)
- DRS2 (Phospholipid-transporting ATPase DRS2): enables, ISS

DNA (cytosine-5-)-methyltransferase activity (molecular function, GO:0003886)
- VDAG_00829 (DNA (cytosine-5-)-methyltransferase): enables, IMP PMID:33941240

carboxylic ester hydrolase activity (molecular function, GO:0052689)
- VD0003_g7577 (Cutinase 11): enables, IDA PMID:29068240

isochorismatase activity (molecular function, GO:0008908)
- ISC1 (Secreted isochorismatase effector ISC1): enables, IDA PMID:25156390; enables, IMP PMID:25156390

phosphatidylserine floppase activity (molecular function, GO:0090556)
- DRS2: enables, ISS

protein binding (molecular function, GO:0005515)
- EPD1 (Elicitor of plant defense protein 1): enables, IPI with UniProtKB:P0DXJ0 (happens during detection of fungus) PMID:39488762; enables, IPI with UniProtKB:A0A5J5T2N2 (happens during detection of fungus) PMID:39488762; enables, IPI with UniProtKB:A0A5J5NT52 (happens during detection of fungus) PMID:39488762

transcription regulator inhibitor activity (molecular function, GO:0140416)
- SCP41 (Effector SCP41): enables, IPI with UniProtKB:F4K2R6 PMID:29757140

effector-mediated perturbation of host innate immune response by symbiont (biological process, GO:0140404)
- EIX1 (Ethylene-inducing xylanase 1): involved in, IMP PMID:34233072

effector-mediated suppression of host innate immune response (biological process, GO:0140403)
- ISC1: involved in, IDA PMID:25156390
- SCP41: involved in, IMP PMID:29757140

symbiont entry into host (biological process, GO:0044409)
- VD0003_g7577: involved in, IMP PMID:29068240

chromatin (cellular component, GO:0000785)
- VDAG_00829: located in, IC PMID:33941240

cytoplasm (cellular component, GO:0005737)
- SSK1 (Response regulator SSK1): located in, EXP PMID:30967857

extracellular region (cellular component, GO:0005576)
- VD0003_g7577: located in, EXP PMID:29068240
- ISC1: located in, EXP PMID:25156390
- PevD1 (Hypersensitive response-inducing protein PevD1): located in, EXP PMID:21691787
- SCP41: located in, IDA PMID:29757140
- EPD1: located in, EXP PMID:39488762
- EIX1: located in, IDA PMID:34233072

host cell (cellular component, GO:0043657)
- EPD1: located in, EXP PMID:39488762

host cell cytoplasm (cellular component, GO:0030430)
- ISC1: located in, EXP PMID:25156390

host cell nucleus (cellular component, GO:0042025)
- ISC1: located in, EXP PMID:25156390
- SCP41: located in, IDA PMID:29757140
- EIX1: located in, IDA PMID:34233072

nucleus (cellular component, GO:0005634)
- sge1 (Global transcription regulator sge1): located in, ISS

plasma membrane (cellular component, GO:0005886)
- DRS2: located in, IDA PMID:36072318

trans-Golgi network membrane (cellular component, GO:0032588)
- DRS2: located in, IDA PMID:36072318
